HEp-2_cell
Homo sapiens, Enrichr library Jensen TISSUES

Set type: genes or proteins expressed in a tissue or cell type
Resource: http://tissues.jensenlab.org/

Genes (22):
- CASP9 (caspase 9)
- DNLZ (DNL-type zinc finger)
- CASP3 (caspase 3)
- STX2 (syntaxin 2)
- PSIP1 (PC4 and SRSF1 interacting protein 1)
- NUMA1 (nuclear mitotic apparatus protein 1)
- HSA-MIR-3150B-5P
- BTNL2 (butyrophilin like 2)
- RO60 (Ro60, Y RNA binding protein)
- TOP1 (DNA topoisomerase I)
- SNRNP70 (small nuclear ribonucleoprotein U1 subunit 70)
- CENPA (centromere protein A)
- IMPDH2 (inosine monophosphate dehydrogenase 2)
- NUP210 (nucleoporin 210)
- ANXA5 (annexin A5)
- IFNB1 (interferon beta 1)
- STX1A (syntaxin 1A)
- ST8SIA2 (ST8 alpha-N-acetyl-neuraminide alpha-2,8-sialyltransferase 2)
- SSB (small RNA binding exonuclease protection factor La)
- EXOSC10 (exosome component 10)
- SP100 (SP100 nuclear body protein)
- PROM1 (prominin 1)
